Organism: Homo sapiens
Source: Harmonizome dataset CTD Gene-Chemical Interactions
Set type: chemical
Association: gene-chemical associations by manual literature curation
Measurement: association by literature curation

Genes (23):
EPO, IFNA2, IL5, CASP8, CASP7, IFNG, SLC29A3, IL2, OAS1, FAS, CASP3, SLC29A1, IL12A, TNF, IL4, IFNL3, TXN, IL12B, IL10, IL1B, ICAM1, SLC6A4, TNFSF10

Gene list: Ribavirin
A 1-ribosyltriazole that is the 1-ribofuranosyl derivative of 1,2,4-triazole-3-carboxamide. An inhibitor of HCV polymerase. (Chemical Entities of Biological Interest Ontology, CHEBI_63580)
Link: http://ctdbase.org/detail.go?type=chem&acc=D012254
